Organism: Homo sapiens
Source: DoRothEA, low-confidence levels D and E
Confidence scale: A (highest, curated) to E (lowest, predicted from motifs or co-expression)

Confidence D, negative mode of regulation (1):
CDKN1A

Confidence D, positive mode of regulation (14):
- S100B (S100 calcium binding protein B)
- GFAP (glial fibrillary acidic protein)
- TP53 (tumor protein p53)
- NR3C1 (nuclear receptor subfamily 3 group C member 1)
- CTLA4 (cytotoxic T-lymphocyte associated protein 4)
- SLC25A5 (solute carrier family 25 member 5)
- PCK2 (phosphoenolpyruvate carboxykinase 2, mitochondrial)
- ALB (albumin)
- SCGB2A1 (secretoglobin family 2A member 1)
- SERPINE1 (serpin family E member 1)
- F9 (coagulation factor IX)
- ADA (adenosine deaminase)
- ALDOA (aldolase, fructose-bisphosphate A)
- FN1 (fibronectin 1)

Transcription factor: NFIA (nuclear factor I A)
